Adaptor related protein complex 4 (AP4)
Homo sapiens, HGNC gene groups

References: PMID:10436028.

Identifier: HGNC group 1674
Parent terms: subgroup of Adaptor related protein complexes (AP)

Members (4):
AP4B1, AP4E1, AP4M1, AP4S1
